Organism: Homo sapiens
Source: Rat Genome Database disease ontology annotations
Evidence codes: EXP inferred from experiment; IAGP association of genotype and phenotype; ISS sequence or structural similarity

Genes annotated directly (10):
- CLCNKB (chloride voltage-gated channel Kb): IAGP PMID:11102542
- HNRNPH2 (heterogeneous nuclear ribonucleoprotein H2): IAGP from ClinVar PMID:25741868
- MMP2-AS1 (MMP2 antisense RNA 1): IAGP from ClinVar PMID:25741868
- MYPN (myopalladin): IAGP from ClinVar PMID:25741868
- RPL36A-HNRNPH2 (RPL36A-HNRNPH2 readthrough): IAGP from ClinVar PMID:25741868
- SLC12A3 (solute carrier family 12 member 3): EXP from CTD PMID:10561751; IAGP from ClinVar; IAGP from OMIM; 64 more
- SNORD118 (small nucleolar RNA, C/D box 118): IAGP from ClinVar PMID:25741868
- STK39 (serine/threonine kinase 39): ISS from MouseDO
- TMEM107 (transmembrane protein 107): IAGP from ClinVar PMID:25741868
- WNK4 (WNK lysine deficient protein kinase 4): ISS from MouseDO

Disease: Gitelman syndrome
A renal tubular transport disease that is has material basis in mutations in genes that produce proteins involved in the kidneys' reabsorption of salt (sodium chloride or NaCl) from urine back into the bloodstream, thus impairing the kidneys' ability to reabsorb salt, leading to the loss of excess salt in the urine (salt wasting).
Identifier: DOID:0050450
Synonyms: familial hypokalemia hypomagnesemia; Gitelman's syndrome; GTLMNS; potassium and magnesium depletion; primary renotubular, hypokalemia-hypomagnesemia with hypocalciuria; SLC12A3-related condition
Parent terms: is a autosomal recessive disease; is a syndrome; is a renal tubular transport disease
